Organism: Gallus gallus
Source: Gene Ontology annotations
Aspect: biological process
Evidence codes: IEA electronic annotation

Genes annotated directly (1):
- PLA2G5 (phospholipase A2 group V): involved in, IEA

Further genes annotated to more specific terms (4):
- A0A8V0YSP1
- A0A8V0ZVA9
- PTPN6 (protein tyrosine phosphatase non-receptor type 6)
- SRC (SRC proto-oncogene, non-receptor tyrosine kinase)

GO term: regulation of neutrophil activation
Any process that modulates the frequency, rate or extent of neutrophil activation.
Identifier: GO:1902563
Parent terms: is a regulation of leukocyte activation
Regulates: regulates neutrophil activation
Child terms with annotated genes: negative regulation of neutrophil activation (3); positive regulation of neutrophil activation (1)
